normal RNA level during cellular response to copper ion starvation during meiotic cell cycle
Schizosaccharomyces pombe, PomBase single-locus phenotype annotations

A cell phenotype in which the amount of RNA measured in a cell during a cellular response to copper ion starvation and during the meiotic cell cycle is normal (i.e. indistinguishable from wild type). Total RNA or a specific RNA, such as the mRNA transcribed from a gene of interest, may be affected.

Identifier: FYPO:0006146
Synonyms: normal cellular RNA level during cellular response to copper ion starvation during meiotic cell cycle; normal RNA level during meiotic cell cycle during copper starvation; normal transcript level during cellular response to copper ion starvation during meiotic cell cycle
Parent terms: is a normal RNA level during meiotic cell cycle

Genes whose perturbation gives this phenotype (1):
- mei4 (DNA-binding forkhead transcription factor, meiotic Mei4): mei4delta (deletion, Other) PMID:24569997
